Has2
Mus musculus, miEAA, miRTarBase mature

microRNAs (18):
mmu-miR-466l-5p mmu-miR-297a-5p mmu-miR-344d-3p mmu-miR-1187 mmu-miR-410-3p mmu-miR-466d-5p mmu-miR-297c-5p mmu-miR-466k mmu-miR-466a-5p mmu-miR-511-3p mmu-miR-539-5p mmu-miR-466i-5p mmu-miR-297b-5p mmu-miR-344e-3p mmu-miR-466e-5p mmu-miR-466p-5p mmu-miR-706 mmu-miR-1198-5p
